Organism: Homo sapiens
Source: Harmonizome dataset COSMIC Cell Line Gene CNV Profiles
Set type: cell line
Association: gene-cell line associations by copy number variation of gene across cell lines
Measurement: copy number variation by microarray

Low copy number (3):
NRXN3 ELK2AP MID1

Set: SW1710
disease: carcinoma, transitional cell (Cell Line Ontology, CLO_0009213)
